Organism: Rattus norvegicus
Source: Rat Genome Database disease ontology annotations
Evidence codes: IEP expression pattern; IMP mutant phenotype; ISO sequence orthology

Genes annotated directly (10):
- Ep300 (EP300 lysine acetyltransferase): IEP PMID:23176208 | treatment, IMP PMID:23176208
- Hmgb1 (high mobility group box 1): ISO from CTD PMID:27474498
- Tnf (tumor necrosis factor): IMP PMID:9514564; ISO PMID:10825476; ISO PMID:11376190; 1 more
- Tlr4 (toll-like receptor 4): treatment, ISO PMID:18615568
- Cdk5 (cyclin-dependent kinase 5): treatment, IMP PMID:24659417
- Grin2b (glutamate ionotropic receptor NMDA type subunit 2B): IEP PMID:24659417
- Ccl2 (C-C motif chemokine ligand 2): IEP PMID:15041200; ISO PMID:22721162
- Thbd (thrombomodulin): ISO from CTD PMID:27474498
- Grin1 (glutamate ionotropic receptor NMDA type subunit 1): IEP PMID:24659417
- Grin2a (glutamate ionotropic receptor NMDA type subunit 2A): treatment, IEP PMID:24659417

Disease: Painful Neuropathy
Identifier: DOID:9004974
Parent terms: is a neuropathy; is a Pain
